Structure: abdominal dorsal transverse muscle 1 founder cell
Species: Drosophila melanogaster
Database: Alliance of Genome Resources curated wild-type expression
Description: Muscle founder cell that generates an abdominal dorsal transverse muscle 1 fiber (Cox and Baylies, 2005).
Identifier: FBbt:01000625
Parent terms: is a muscle founder cell; part of embryonic abdominal segment

Genes expressed here (5):
- ara (araucan): (embryonic stage 12, immunohistochemistry) PMID:21811416
- caup (caupolican): (embryonic stage 12, immunohistochemistry) PMID:21811416
- eve (even skipped): (embryonic stage 15, in situ reporter) PMID:20708593
- Poxm (Pox meso): (embryonic stage 12, immunohistochemistry) PMID:17942482
- slou (slouch): (embryonic stage 12, immunohistochemistry) PMID:7557389; (embryonic stage 15, in situ reporter) PMID:20708593; 1 more
